GO term: phosphatidylserine acyl-chain remodeling
Species: Gallus gallus
Database: Gene Ontology annotations
Description: Remodeling the acyl chains of phosphatidylserine, through sequential deacylation and re-acylation reactions, to generate phosphatidylserine containing different types of fatty acid acyl chains.
Identifier: GO:0036150
Synonyms: phosphatidyl-L-serine acyl-chain remodeling; phosphatidylserine acyl-chain remodelling
Parent terms: is a phosphatidylserine metabolic process
Aspect: biological process
Evidence codes: IEA electronic annotation; ISS sequence or structural similarity

Genes annotated directly (2):
- LPCAT3 (lysophosphatidylcholine acyltransferase 3): involved in, IEA
- MBOAT2 (membrane bound O-acyltransferase domain containing 2): involved in, ISS
